Set: E2F6
Species: Homo sapiens
Database: Harmonizome dataset Pathway Commons Protein-Protein Interactions
Description: E2F transcription factor 6. This gene encodes a member of a family of transcription factors that play a crucial role in the control of the cell cycle. The protein encoded by this gene lacks the transactivation and tumor suppressor protein association domains found in other family members, and contains a modular suppression domain that functions in the inhibition of transcription. It interacts in a complex with chromatin modifying factors. There are pseudogenes for this gene on chromosomes 22 and X. Alternative splicing results in multiple transcript variants. [provided by RefSeq, May 2013] (NCBI Entrez Gene Database, 1876)
Link: http://www.ncbi.nlm.nih.gov/gene/1876
Set type: interacting protein
Association: protein-protein associations from low-throughput or high-throughput protein-protein interaction data
Measurement: association by data aggregation

Genes (63):
- APP (amyloid beta precursor protein)
- ARAF (A-Raf proto-oncogene, serine/threonine kinase)
- ASH2L (ASH2 like, histone lysine methyltransferase complex subunit)
- BACC1 (BPTF associated chromatin complex component 1)
- BMI1 (BMI1 proto-oncogene, polycomb ring finger)
- CBX3 (chromobox 3)
- CHD8 (chromodomain helicase DNA binding protein 8)
- CHEK1 (checkpoint kinase 1)
- E2F1 (E2F transcription factor 1)
- EED (embryonic ectoderm development)
- EHMT1 (euchromatic histone lysine methyltransferase 1)
- EHMT2 (euchromatic histone lysine methyltransferase 2)
- EPC1 (enhancer of polycomb 1)
- EZH1 (enhancer of zeste 1 polycomb repressive complex 2 subunit)
- EZH2 (enhancer of zeste 2 polycomb repressive complex 2 subunit)
- HCFC1 (host cell factor C1)
- HDAC1 (histone deacetylase 1)
- HDAC2 (histone deacetylase 2)
- INO80C (INO80 complex subunit C)
- KANSL1 (KAT8 regulatory NSL complex subunit 1)
- KAT8 (lysine acetyltransferase 8)
- KDM5C (lysine demethylase 5C)
- KMT2A (lysine methyltransferase 2A)
- KMT2D (lysine methyltransferase 2D)
- L3MBTL1 (L3MBTL histone methyl-lysine binding protein 1)
- L3MBTL2 (L3MBTL histone methyl-lysine binding protein 2)
- L3MBTL3 (L3MBTL histone methyl-lysine binding protein 3)
- LAS1L (LAS1 like ribosome biogenesis factor)
- LYN (LYN proto-oncogene, Src family tyrosine kinase)
- MAX (MYC associated transcriptional regulator X)
- MCRS1 (microspherule protein 1)
- MGA (MAX dimerization protein MGA)
- NCOR1 (nuclear receptor corepressor 1)
- NRF1 (nuclear respiratory factor 1)
- PCGF2 (polycomb group ring finger 2)
- PCGF6 (polycomb group ring finger 6)
- PELP1 (proline, glutamate and leucine rich protein 1)
- PHF20 (PHD finger protein 20)
- PRPF31 (pre-mRNA processing factor 31)
- RBBP5 (RB binding protein 5, histone lysine methyltransferase complex subunit)
- REEP5 (receptor accessory protein 5)
- REST (RE1 silencing transcription factor)
- RING1 (ring finger protein 1)
- RNF2 (ring finger protein 2)
- RUVBL1 (RuvB like AAA ATPase 1)
- RUVBL2 (RuvB like AAA ATPase 2)
- RYBP (RING1 and YY1 binding protein)
- SENP3 (SUMO specific peptidase 3)
- SMARCA4 (SWI/SNF related BAF chromatin remodeling complex subunit ATPase 4)
- SMARCAD1 (SNF2 related chromatin remodeling ATPase with DExD box 1)
- TAF1 (TATA-box binding protein associated factor 1)
- TAF4 (TATA-box binding protein associated factor 4)
- TAF6 (TATA-box binding protein associated factor 6)
- TAF7 (TATA-box binding protein associated factor 7)
- TAF9 (TATA-box binding protein associated factor 9)
- TEX10 (testis expressed 10)
- TFDP1 (transcription factor Dp-1)
- TFDP2 (transcription factor Dp-2)
- UBC (ubiquitin C)
- WDR5 (WD repeat domain 5)
- YAF2 (YY1 associated factor 2)
- ZMYND11 (zinc finger MYND-type containing 11)
- ZMYND8 (zinc finger MYND-type containing 8)
